Transcription factor: ZNF710 (zinc finger protein 710)
Species: Homo sapiens
Database: ChEA3 tissue library, osteoblast
Content: genes co-expressed with the factor in samples of this tissue

Co-expressed genes (299):
PHRF1 UPF1 ZC3H4 MGAT1 PIAS4 CACTIN TBX3 COL7A1 CSNK1E HPS6 CSNK1G2 TBX2 BRF1 REXO1 PSG9 LYPD3 CTD-2410N18.5 OGFR GRIN2D RP11-1035H13.3 ZDHHC23 AMPD2 MT1X SRC GOT2P3
SCAF1 FAM167A IL17RA CTD-2545G14.7 CTBP1 MAGEC2 TNIP2 HS3ST3A1 SALL1 ATP6V0CP3 ISL1 AC018738.2 SLC66A2 CAPN15 TMEM132A PPP6R1 IL4I1 SSTR1 IRS1 ELL NYAP1 ZNF703 CPSF1 PSG11 SERPINH1P1
RP11-169K16.8 SLC39A1 GLRXP3 PCDH8 TERT GAK ATP5F1EP2 PSG10P ZNF282 RASD2 RP11-461G12.2 DNAAF5 PSG4 GATA2 FURIN HCFC1 RPL3P2 CNN2P1 CPXM2 NDN PIM3 RSPO4 TBX5 CIDEB STK24P1
TSPAN14 TRHDE ADCY3 OAF UCN2 HOXC11 TOR4A ID1 TLNRD1 HELZ2 MSMP EPOR ZBTB17 FAM110A SDCBP2 RP11-134F2.7 WFS1 RPS15P5 ALKBH4 DMRT2 HSP90AA6P OSBPL5 SUCLA2P1 TFAP2A PPM1F
ZC3H3 RANBP3 KCNJ8 KIAA2013 SAFB ARID3A MARK2 LIMK1 NAGS PHF5AP1 SNX19P2 TSC22D4 RPL36A-HNRNPH2 CAMK1G HOXD12 SNRPEP2 TBX4 CDC42EP4 CHRM2 RP11-46D6.4 PRR12 RP11-107F6.4 BATF2 PCNX3 PRLR
HNRNPA1P69 RP11-805F19.4 POR HOMER3 PSG7 MBLAC1 RP11-815N9.2 OLFM4 DGCR2 DNAJA1P2 EEF1A1P10 WDR24 FOXF1 FYB1 GREM1 MRPS36P1 EFS EIF4BP2 F8A3 RPL39P5 FBXL19 RP11-831H9.11 FRS3 HOXD13 NELFA
AC009065.1 CTDP1 RP11-174O3.1 SOCS1 CANT1 MTCO1P2 AP2A1 LLGL1 EEF1A1P1 GYG1P3 MED15 TRIM11 TIGD5 SCRIB F10 PSG3 PBX4 SOX12 AKT1 HOXC13 FBXL12 IRF2BPL GOT2P2 GRAMD1A RAD51L3-RFFL
APBB1IP RP11-64K7.1 LPCAT1 CSF3 XXBAC-BPG246D15.9 RNF31 TPBG EHD3 ZFPM1 SV2A TCIM MEIS1 E2F4 YBX1P6 RPL26P3 SBNO2 ACVRL1 CCDC71L UNKL DKK1 STRN4 SFRP1 SMG6 GPSM1 TRIP6
SLC25A22 VAT1L S1PR3 RPSAP53 TAF6 EEF1A1P4 RBM10 KIFC3 RP11-78F17.3 ECEL1P2 FZR1 LMF2 PSG8 INTS1 ZNF598 CTA-351J1.1 C1QTNF1 DOCK2 C1QTNF4 TRPV4 EEF1GP1 STARD3 SHC3 SACK1G PGM5P4
GPX1P2 PARP4P2 RP11-274E7.2 ACKR4 AP5B1 SYMPK RUSF1 LGMNP1 NAMPTP1 INTS5 HIC1 RP3-509I19.1 CH17-12M21.1 TWIST2 SHROOM3 PSG6 TMED10P2 RPSAP63 FOXF2 ARAP3 LLFOS-48D6.2 TBC1D10B FAM86GP LRRC14 SIPA1L3
CEBPB PPAN CEND1 HPSE2 HLA-C TMEM39B BCAR1 GJD3 EGLN2 HDHD5 ZNF746 HYAL2 TRAF7 ECE1 NEURL1 ZBTB7A FKRP S1PR2 ASB13 GMEB2 SUPT16HP1 RP4-641G12.4 NOP56P1 ADCK5 ZCCHC3
MAP7D1 MT2A OGFOD3 TUSC1 EIF2S2P4 PDIA4 PTPRU PROB1 CAMK2N1 AL021546.6 TNFSF13B PSD4 RBM14 SIRPAP1 TMUB1 EIF4H RCC2 WNT2 TRNP1 ZC3H7B RP3-337H4.6 CH17-478G19.2 IRAK3 PRKG2
